Organism: Mus musculus
Source: Gene Ontology annotations
Aspect: biological process
Evidence codes: IBA biological aspect of ancestor; IDA direct assay; IEA electronic annotation; IMP mutant phenotype; ISO sequence orthology; ISS sequence or structural similarity

Genes annotated directly (18):
- Itgav (integrin alpha V): involved in, IDA PMID:24681597; ISS; IEA; ISO
- Adam9 (ADAM metallopeptidase domain 9): involved in, IDA PMID:10825303; ISO
- Ext1 (exostosin glycosyltransferase 1): acts upstream of or within, IMP (part of immune system process; part of antigen processing and presentation) PMID:21093315
- Sned1 (sushi, nidogen and EGF-like domains 1): involved in, ISS; ISO
- Itgb2 (integrin beta 2): involved in, IBA; ISO
- Itga6 (integrin alpha 6): acts upstream of or within, IDA PMID:1833411
- Emilin1 (elastin microfibril interfacer 1): involved in, IDA PMID:21949412; IBA
- Itgb2l (integrin beta 2-like): involved in, IBA; ISO
- Itga5 (integrin alpha 5 (fibronectin receptor alpha)): involved in, ISS; IEA; ISO
- Fyb2 (FYN binding protein 2): involved in, ISS; ISO
- Itgb6 (integrin beta 6): involved in, IDA PMID:24681597; ISS; IBA; IEA; 1 more
- Itgb1 (integrin beta 1 (fibronectin receptor beta)): involved in, ISS; IBA; ISO; IEA
- Ccn3 (cellular communication network factor 3): involved in, ISS; IEA; ISO
- Itga11 (integrin alpha 11): involved in, ISO
- Mmrn1 (multimerin 1): involved in, IBA; ISO
- Itgb3 (integrin beta 3): involved in, ISS; IBA; IEA; ISO
- Vtn (vitronectin): involved in, IBA; IEA; ISO
- Icam1 (intercellular adhesion molecule 1): acts upstream of or within, IDA PMID:10601245

Genes annotated directly: involved in, IEA; ISO (6):
Adam17, Col16a1, Fbn1, Icam2, Itga2, Itgal

Genes annotated directly: involved in, IBA (6):
Itgb4 Itgb5 Itgb7 Itgb8 Itgbl1 Mmrn2

Complexes and other annotated entities (1):
- EMILIN-1 complex: involved in, IDA PMID:21949412

Further genes annotated to more specific terms (12):
Icam5, Icam4, Npnt, Itgam, Plpp3, Itga4, Tcam1, Itgax, Itgad, L1cam, Itga2b, Vcam1

GO term: cell adhesion mediated by integrin
The attachment of a cell, either to another cell or to an underlying substrate such as the extracellular matrix, via an integrin, a heterodimeric adhesion receptor formed by the non-covalent association of particular alpha and beta subunits.
Identifier: GO:0033627
Synonyms: cell adhesion mediated by integrin complex
Parent terms: is a cell adhesion
Child terms with annotated genes: cell-cell adhesion mediated by integrin (21)
